Organism: Homo sapiens
Source: DisGeNET, all sources
Class: Disease or Syndrome

Score below 0.1, mostly text-mined (21):
- TYR (tyrosinase)
- ALPL (alkaline phosphatase, biomineralization associated)
- ASIP (agouti signaling protein)
- DCT (dopachrome tautomerase)
- TNC (tenascin C)
- KIT (KIT proto-oncogene, receptor tyrosine kinase)
- MC1R (melanocortin 1 receptor)
- MITF (melanocyte inducing transcription factor)
- TRPM1 (transient receptor potential cation channel subfamily M member 1)
- POMC (proopiomelanocortin)
- SOX10 (SRY-box transcription factor 10)
- TP53 (tumor protein p53)
- VDR (vitamin D receptor)
- TRPV1 (transient receptor potential cation channel subfamily V member 1)
- GDF15 (growth differentiation factor 15)
- GPNMB (glycoprotein nmb)
- PRDX5 (peroxiredoxin 5)
- NAT10 (N-acetyltransferase 10)
- PIEZO2 (piezo type mechanosensitive ion channel component 2)
- TMUB1 (transmembrane and ubiquitin like domain containing 1)
- H19 (H19 imprinted maternally expressed transcript)

Disease: Skin Pigmentation Disorder
UMLS: C1704421
